Organism: Homo sapiens
Source: Enrichr library Rare Diseases AutoRIF Gene Lists
Set type: genes associated with a disease
Resource: https://amp.pharm.mssm.edu/geneshot/

Genes (21):
ACVR1, BICD2, CASQ1, CLC, CNBP, COL6A1, DMPK, GCG, HP, KY, MAL, MTAP, MTM1, MVP, MYH7, RYR1, RYR2, RYR3, SLC25A4, SMAD1, TWNK

Gene set: Benign autosomal dominant myopathy
